GO term: phosphatidylglycerophosphatase activity
Species: Mus musculus
Database: Gene Ontology annotations
Description: Catalysis of the reaction: phosphatidylglycerophosphate + H2O = phosphatidylglycerol + phosphate.
Identifier: GO:0008962
Parent terms: is a phosphatase activity
Aspect: molecular function
Evidence codes: EXP inferred from experiment; IBA biological aspect of ancestor; IEA electronic annotation; IMP mutant phenotype

Genes annotated directly (1):
- Ptpmt1 (protein tyrosine phosphatase, mitochondrial 1): enables, EXP PMID:21641550; IMP PMID:21641550; IEA; IBA
